Organism: Homo sapiens
Source: TFLink, small-scale evidence (part 1 of 4)

Targets (708):
- ABCA1: chromatin immunoprecipitation assay, inferred by curator [GTRD, ReMap, TRRUST]; PMID 29126285, 10884428, 17887732, 27924024, 29087512, 11264984
- ABCB1: chromatin immunoprecipitation assay, electrophoretic mobility shift assay, inferred by curator [GTRD, HTRI, TFactS_via_DoRothea, TRED, TRRUST]; PMID 10860921, 7565762, 10644769, 8103518, 22761861, 27924024 and 4 more
- ABCB8: chromatin immunoprecipitation assay, inferred by curator [GTRD, ReMap, TRRUST]; PMID 27924024, 29087512, 29126285, 21046154
- ABCC1: chromatin immunoprecipitation assay, inferred by curator [GTRD, ReMap, TRRUST]; PMID 29087512, 23765166, 29126285, 27924024
- ABCC3 (ATP binding cassette subfamily C member 3): chromatin immunoprecipitation assay, electrophoretic mobility shift assay, inferred by curator [GTRD, HTRI, ReMap, TRRUST]; PMID 29126285, 17272513, 27924024, 10772892, 29087512, 22900683
- ABCG1: chromatin immunoprecipitation assay, inferred by curator [GTRD, ReMap, TRED]; PMID 29126285, 27924024, 17202159
- ABCG2 (ATP binding cassette subfamily G member 2 (JR blood group)): chromatin immunoprecipitation assay, inferred by curator [GTRD, TRRUST]; PMID 21465479, 29087512, 27924024
- ACACB: chromatin immunoprecipitation assay, inferred by curator [GTRD, ReMap, TRED]; PMID 29126285, 27924024, 17202159
- ACAN: chromatin immunoprecipitation assay, inferred by curator [GTRD, TRED, TRRUST]; PMID 12081893, 17202159, 29087512, 27924024
- ACO1 (aconitase 1): chromatin immunoprecipitation assay, inferred by curator [GTRD, ReMap, TRRUST]; PMID 29126285, 29087512, 16886906, 27924024
- ACVRL1: chromatin immunoprecipitation assay, inferred by curator [GTRD, TRRUST]; PMID 29087512, 27924024, 20587022
- ADA: chromatin immunoprecipitation assay, inferred by curator [GTRD, ORegAnno, PAZAR, ReMap, TRED, TRRD_via_DoRothEA, TRRUST]; PMID 29126285, 11752324, 8127716, 26578589, 18971253, 27924024 and 2 more
- ADAM10: chromatin immunoprecipitation assay, inferred by curator [GTRD, ReMap, TRRUST]; PMID 29087512, 21854868, 29126285, 27924024
- ADAM17: chromatin immunoprecipitation assay, inferred by curator [GTRD, HTRI, ReMap, TRRUST]; PMID 29126285, 22705645, 19772640, 27924024, 29087512, 22900683
- ADAM23: chromatin immunoprecipitation assay, inferred by curator [GTRD, TRRUST]; PMID 20851106, 29087512, 27924024
- ADAM28: chromatin immunoprecipitation assay, inferred by curator [GTRD, ReMap, TRRUST]; PMID 20851106, 29087512, 29126285, 27924024
- ADD1 (adducin 1): chromatin immunoprecipitation assay, inferred by curator [GTRD, ReMap, TRED]; PMID 29126285, 27924024, 17202159
- ADGRE5: chromatin immunoprecipitation assay, electrophoretic mobility shift assay, inferred by curator [GTRD, HTRI, TRRUST]; PMID 22900683, 18329191, 29087512, 27924024
- ADH6: chromatin immunoprecipitation assay, inferred by curator [GTRD, TRED, TRRUST]; PMID 12004059, 17202159, 29087512, 27924024
- ADIPOQ: inferred by curator [TRED, TRRUST]; PMID 17202159, 29087512, 12378384
- ADRA1A: chromatin immunoprecipitation assay, inferred by curator [GTRD, ReMap, TRED, TRRUST]; PMID 29126285, 10520459, 27924024, 17202159, 29087512
- ADRA1D: chromatin immunoprecipitation assay, inferred by curator [GTRD, ReMap, TRED, TRRUST]; PMID 29126285, 10520459, 27924024, 17202159, 29087512
- ADRA2B: chromatin immunoprecipitation assay, inferred by curator [GTRD, ReMap, TRED, TRRUST]; PMID 29126285, 15037199, 27924024, 17202159, 29087512
- ADRB1: chromatin immunoprecipitation assay, inferred by curator [GTRD, ReMap, TRED]; PMID 29126285, 27924024, 17202159
- ADRB3: chromatin immunoprecipitation assay, electrophoretic mobility shift assay, inferred by curator [GTRD, HTRI, TRRUST]; PMID 29087512, 22900683, 11316759, 27924024
- AGT: chromatin immunoprecipitation assay, inferred by curator [GTRD, ReMap, TRED, TRRUST]; PMID 29126285, 27924024, 12032593, 17202159, 29087512
- AGTR1: chromatin immunoprecipitation assay, electrophoretic mobility shift assay, inferred by curator [GTRD, HTRI, TRED, TRRUST]; PMID 22282354, 15507319, 27924024, 11072083, 17202159, 29087512 and 2 more
- AGXT: chromatin immunoprecipitation assay, inferred by curator [GTRD, TRED]; PMID 27924024, 17202159
- AHR: chromatin immunoprecipitation assay, inferred by curator [FANTOM4_via_DoRothEA, GTRD, ReMap, TRRUST]; PMID 29126285, 20211142, 27924024, 29087512, 16410262
- AKR1B1: chromatin immunoprecipitation assay, inferred by curator [GTRD, ReMap, TRED]; PMID 29126285, 27924024, 17202159
- ALB: chromatin immunoprecipitation assay, inferred by curator [GTRD, ReMap, TRED]; PMID 29126285, 27924024, 17202159
- ALDH3A1: chromatin immunoprecipitation assay, inferred by curator [GTRD, ReMap, TRED]; PMID 29126285, 27924024, 17202159
- ALDOA: chromatin immunoprecipitation assay, inferred by curator [GTRD, ORegAnno, ReMap, TRED, TRRD_via_DoRothEA]; PMID 29126285, 11752324, 26578589, 27924024, 8524331, 17202159
- ALOX12: chromatin immunoprecipitation assay, inferred by curator [GTRD, ReMap, TRRD_via_DoRothEA, TRRUST]; PMID 16118214, 29126285, 11752324, 14518567, 27924024, 29087512 and 1 more
- ALOX15B: inferred by curator [TRED, TRRUST]; PMID 17202159, 29087512, 15247906
- ALOX5: chromatin immunoprecipitation assay, electrophoretic mobility shift assay, inferred by curator [GTRD, HTRI, TRED, TRRUST]; PMID 9062372, 10436859, 2251250, 27924024, 17202159, 29087512 and 2 more
- ALPI: chromatin immunoprecipitation assay, inferred by curator [GTRD, TRED]; PMID 27924024, 17202159
- AMACR: chromatin immunoprecipitation assay, inferred by curator [GTRD, ReMap, TRRUST]; PMID 19148275, 29087512, 29126285, 27924024
- AMH: chromatin immunoprecipitation assay, inferred by curator [GTRD, ReMap, TRED, TRRUST]; PMID 29126285, 18034423, 27924024, 17202159, 29087512
- AOX1: chromatin immunoprecipitation assay, inferred by curator [GTRD, ReMap, TRED]; PMID 29126285, 27924024, 17202159
- APAF1: chromatin immunoprecipitation assay, inferred by curator [GTRD, ReMap, TRRUST]; PMID 15972851, 29087512, 29126285, 27924024
- APBB1: chromatin immunoprecipitation assay, inferred by curator [GTRD, TRED]; PMID 27924024, 17202159
- APEX1: chromatin immunoprecipitation assay, inferred by curator [FANTOM4_via_DoRothEA, GTRD, ReMap, TRED, TRRUST]; PMID 29126285, 18208837, 20211142, 27924024, 17202159, 7534297 and 1 more
- APLNR: chromatin immunoprecipitation assay, inferred by curator [GTRD, TRRUST]; PMID 29087512, 27924024, 17309882
- APOA1: chromatin immunoprecipitation assay, electrophoretic mobility shift assay, inferred by curator [GTRD, HTRI, ReMap, TRRUST]; PMID 10829013, 29126285, 27924024, 29087512, 22900683
- APOC3: chromatin immunoprecipitation assay, inferred by curator [GTRD, ReMap, TRRUST]; PMID 29126285, 29087512, 7640286, 27924024
- APOE: chromatin immunoprecipitation assay, inferred by curator [GTRD, ReMap, TRRD_via_DoRothEA, TRRUST]; PMID 29126285, 11752324, 11229886, 27924024, 29087512
- APP: chromatin immunoprecipitation assay, electrophoretic mobility shift assay, inferred by curator [GTRD, HTRI, TRED, TRRUST]; PMID 8015372, 27924024, 17202159, 29087512, 15673661, 22900683
- AR: chromatin immunoprecipitation assay, inferred by curator [FANTOM4_via_DoRothEA, GTRD, ReMap, TRED, TRRUST]; PMID 29126285, 18430409, 20211142, 29087512, 15661808, 27924024 and 4 more
- AREG: chromatin immunoprecipitation assay, inferred by curator [GTRD, ReMap, TRED, TRRUST]; PMID 29126285, 14742435, 27924024, 17202159, 29087512
- ARF6: chromatin immunoprecipitation assay, inferred by curator [GTRD, ReMap, TRRUST]; PMID 29087512, 29126285, 27924024, 19642173
- ARID4A (AT-rich interaction domain 4A): chromatin immunoprecipitation assay, inferred by curator [GTRD, ReMap, TRED]; PMID 29126285, 27924024, 17202159
- ARNT: chromatin immunoprecipitation assay, inferred by curator [FANTOM4_via_DoRothEA, GTRD, ReMap]; PMID 29126285, 9733792, 27924024, 20211142
- ASPN: inferred by curator [TRRUST]; PMID 29087512, 21528154
- ATF2: chromatin immunoprecipitation assay, inferred by curator [GTRD, ORegAnno, PAZAR, ReMap, TRED, TRRUST]; PMID 2145272, 29126285, 26578589, 18971253, 27924024, 17202159 and 1 more
- ATM: chromatin immunoprecipitation assay, inferred by curator [FANTOM4_via_DoRothEA, GTRD, ReMap, TRRUST]; PMID 29126285, 15837784, 11466608, 20211142, 27924024, 29087512
- ATP1A3: chromatin immunoprecipitation assay, inferred by curator [GTRD, ReMap, TRED]; PMID 29126285, 27924024, 17202159
- ATP2A2: chromatin immunoprecipitation assay, electrophoretic mobility shift assay, inferred by curator [GTRD, HTRI, ReMap, TRRUST]; PMID 29126285, 17597815, 14613864, 27924024, 29087512, 22900683
- ATP2A3: chromatin immunoprecipitation assay, inferred by curator [GTRD, ReMap, TRRUST]; PMID 22851172, 29087512, 29126285, 27924024
- ATP2C1: chromatin immunoprecipitation assay, inferred by curator [GTRD, ReMap, TRRUST]; PMID 27924024, 29087512, 29126285, 15955096
- B4GALT1: chromatin immunoprecipitation assay, inferred by curator [GTRD, ReMap, TRRUST]; PMID 29087512, 17557191, 29126285, 27924024
- B4GALT5: chromatin immunoprecipitation assay, inferred by curator [GTRD, ReMap, TRRUST]; PMID 29126285, 15263012, 27924024, 16873896, 29087512
- BACE1 (beta-secretase 1): chromatin immunoprecipitation assay, inferred by curator [GTRD, ReMap, TRRUST]; PMID 29126285, 15681800, 22275252, 15857888, 27924024, 21712774 and 1 more
- BACE2: chromatin immunoprecipitation assay, inferred by curator [GTRD, TRRUST]; PMID 27924024, 29087512, 15857888
- BAG2: chromatin immunoprecipitation assay, inferred by curator [GTRD, ReMap, TRRUST]; PMID 29087512, 29126285, 27924024, 22146591
- BAX: chromatin immunoprecipitation assay, inferred by curator [GTRD, ORegAnno, PAZAR, ReMap, TRED, TRRUST]; PMID 29126285, 26578589, 18971253, 27924024, 11278953, 17202159 and 1 more
- BCL2: chromatin immunoprecipitation assay, electrophoretic mobility shift assay, inferred by curator [GTRD, HTRI, ReMap, TRED, TRRD_via_DoRothEA, TRRUST]; PMID 29126285, 11752324, 10542244, 27924024, 17202159, 29087512 and 1 more
- BDKRB1 (bradykinin receptor B1): chromatin immunoprecipitation assay, inferred by curator [GTRD, TRRUST]; PMID 27924024, 29087512, 10842322
- BDKRB2 (bradykinin receptor B2): chromatin immunoprecipitation assay, inferred by curator [GTRD, ReMap, TRED]; PMID 29126285, 27924024, 17202159
- BIRC5: chromatin immunoprecipitation assay, inferred by curator [GTRD, HTRI, ReMap, TRRUST]; PMID 29126285, 17124180, 27924024, 29087512, 22334592, 22900683
- BLMH: chromatin immunoprecipitation assay, electrophoretic mobility shift assay, inferred by curator [GTRD, HTRI, ReMap, TRRUST]; PMID 21190945, 29126285, 27924024, 29087512, 22900683
- BLZF1: chromatin immunoprecipitation assay, inferred by curator [GTRD, ReMap, TRED]; PMID 29126285, 27924024, 17202159
- BRCA1: chromatin immunoprecipitation assay, inferred by curator [FANTOM4_via_DoRothEA, GTRD, ReMap, TRED, TRRUST]; PMID 29126285, 20211142, 19466541, 27924024, 15252835, 17202159 and 1 more
- BRD7: chromatin immunoprecipitation assay, electrophoretic mobility shift assay, inferred by curator [GTRD, HTRI, ReMap, TRRUST]; PMID 29126285, 19111069, 27924024, 29087512, 16792505, 22900683
- BSG (basigin (Ok blood group)): chromatin immunoprecipitation assay, inferred by curator [GTRD, HTRI, ReMap, TRRD_via_DoRothEA, TRRUST]; PMID 29126285, 20384626, 11752324, 20629990, 27924024, 29087512 and 2 more
- BST1: inferred by curator [TRED]; PMID 17202159
- BTK: chromatin immunoprecipitation assay, inferred by curator [GTRD, ReMap, TRED, TRRUST]; PMID 29126285, 27924024, 17202159, 29087512, 10362515
- BUB1B: chromatin immunoprecipitation assay, inferred by curator [GTRD, ReMap, TRED]; PMID 29126285, 27924024, 17202159
- C1QBP: chromatin immunoprecipitation assay, electrophoretic mobility shift assay, inferred by curator [GTRD, HTRI, TRRUST]; PMID 27924024, 22900683, 29087512, 11278463
- C4A (complement C4A (Chido/Rodgers blood group)): inferred by curator [TRRUST]; PMID 9574539, 29087512
- C4B;C4B_2: inferred by curator [TRRUST]; PMID 9574539, 29087512
- C8G: chromatin immunoprecipitation assay, inferred by curator [GTRD, ReMap, TRED]; PMID 29126285, 27924024, 17202159
- CA9: chromatin immunoprecipitation assay, electrophoretic mobility shift assay, inferred by curator [GTRD, HTRI, ReMap, TRRUST]; PMID 29126285, 12615703, 11672442, 16270297, 27924024, 29087512 and 1 more
- CAD: chromatin immunoprecipitation assay, electrophoretic mobility shift assay, inferred by curator [GTRD, HTRI, ReMap]; PMID 12746293, 27924024, 29126285, 22900683
- CASP3: chromatin immunoprecipitation assay, inferred by curator [GTRD, ReMap, TRRUST]; PMID 11773055, 29087512, 29126285, 27924024
- CAT: chromatin immunoprecipitation assay, inferred by curator [GTRD, ReMap, TRED, TRRD_via_DoRothEA, TRRUST]; PMID 11479230, 29126285, 11752324, 27924024, 17202159, 29087512
- CAV1: chromatin immunoprecipitation assay, inferred by curator [GTRD, ReMap, TRED, TRRUST]; PMID 29126285, 27924024, 10684646, 17202159, 29087512
- CBFB: chromatin immunoprecipitation assay, inferred by curator [GTRD, ReMap, TRRUST]; PMID 9064279, 29087512, 29126285, 27924024
- CBS: chromatin immunoprecipitation assay, inferred by curator [GTRD, TRRUST]; PMID 20392694, 14670973, 11415440, 27924024, 29087512
- CCK: chromatin immunoprecipitation assay, electrophoretic mobility shift assay, inferred by curator [GTRD, HTRI, TRRUST]; PMID 29087512, 22900683, 8561897, 27924024
- CCL2 (C-C motif chemokine ligand 2): chromatin immunoprecipitation assay, inferred by curator [GTRD, ORegAnno, PAZAR, ReMap, TRED, TRRUST]; PMID 29126285, 26578589, 18971253, 29087512, 10644332, 27924024 and 2 more
- CCL20: chromatin immunoprecipitation assay, inferred by curator [GTRD, TRED]; PMID 27924024, 17202159
- CCL3: chromatin immunoprecipitation assay, inferred by curator [GTRD, ReMap, TRED]; PMID 29126285, 27924024, 17202159
- CCL5: chromatin immunoprecipitation assay, inferred by curator [GTRD, TRRUST]; PMID 11259372, 29087512, 27924024
- CCN2: chromatin immunoprecipitation assay, inferred by curator [GTRD, ReMap, TRED, TRRUST]; PMID 29126285, 12888575, 27924024, 17202159, 29087512
- CCNA1: chromatin immunoprecipitation assay, electrophoretic mobility shift assay, inferred by curator [GTRD, HTRI, TRED]; PMID 17202159, 27924024, 22900683, 10196209
- CCNA2: chromatin immunoprecipitation assay, inferred by curator [GTRD, ReMap, TRRUST]; PMID 27924024, 29087512, 29126285, 18368381
- CCNB1: chromatin immunoprecipitation assay, inferred by curator [GTRD, ReMap, TRED]; PMID 29126285, 27924024, 17202159
- CCND1: chromatin immunoprecipitation assay, electrophoretic mobility shift assay, inferred by curator [GTRD, HTRI, ReMap, TRED, TRRUST]; PMID 22415074, 29126285, 19755513, 9637785, 10908361, 11024050 and 5 more
- CCND2: chromatin immunoprecipitation assay, inferred by curator [GTRD, ReMap, TRED, TRRUST]; PMID 29126285, 11160217, 9339900, 27924024, 17202159, 29087512
- CCNG2: chromatin immunoprecipitation assay, inferred by curator [GTRD, IntAct_via_DoRothEA, ReMap]; PMID 20697349, 29126285, 27924024, 24234451
- CD14 (CD14 molecule): chromatin immunoprecipitation assay, inferred by curator [GTRD, ReMap, TRED, TRRD_via_DoRothEA, TRRUST]; PMID 29126285, 11752324, 17203216, 29087512, 27924024, 17202159 and 1 more
- CD151: chromatin immunoprecipitation assay, inferred by curator [GTRD, HTRI, ReMap, TRRUST]; PMID 29126285, 20149781, 27924024, 29087512, 22900683
- CD163: chromatin immunoprecipitation assay, inferred by curator [GTRD, TRED, TRRUST]; PMID 17202159, 29087512, 10725797, 27924024
- CD19: chromatin immunoprecipitation assay, electrophoretic mobility shift assay, inferred by curator [GTRD, HTRI, ReMap, TRED]; PMID 29126285, 9233624, 27924024, 17202159, 22900683
- CD1D: chromatin immunoprecipitation assay, inferred by curator [ReMap, TRRUST]; PMID 29087512, 22419072, 29126285
- CD22: chromatin immunoprecipitation assay, inferred by curator [GTRD, ReMap, TRED]; PMID 29126285, 27924024, 17202159
- CD28 (CD28 molecule): chromatin immunoprecipitation assay, inferred by curator [GTRD, ReMap, TRED, TRRUST]; PMID 29126285, 10510368, 27924024, 17202159, 29087512
- CD2AP: chromatin immunoprecipitation assay, inferred by curator [GTRD, ReMap, TRRUST]; PMID 21604172, 29087512, 29126285, 27924024
- CD33 (CD33 molecule): chromatin immunoprecipitation assay, inferred by curator [GTRD, TRED]; PMID 27924024, 17202159
- CD44 (CD44 molecule (IN blood group)): chromatin immunoprecipitation assay, inferred by curator [GTRD, ReMap, TRED, TRRUST]; PMID 29126285, 12972613, 27924024, 17202159, 29087512
- CD5: chromatin immunoprecipitation assay, inferred by curator [GTRD, TRED]; PMID 27924024, 17202159
- CD7: chromatin immunoprecipitation assay, inferred by curator [GTRD, ReMap, TRED]; PMID 29126285, 27924024, 17202159
- CD83: chromatin immunoprecipitation assay, inferred by curator [GTRD, TRED, TRRUST]; PMID 17202159, 27924024, 29087512, 12182451
- CD9: chromatin immunoprecipitation assay, electrophoretic mobility shift assay, inferred by curator [GTRD, HTRI, ReMap, TRED]; PMID 8760289, 29126285, 27924024, 17202159, 22900683
- CD99 (CD99 molecule (Xg blood group)): DNase I footprinting, chromatin immunoprecipitation assay, electrophoretic mobility shift assay, inferred by curator [GTRD, HTRI, ReMap, TRED, TRRUST]; PMID 8460398, 17473187, 29126285, 27924024, 17202159, 29087512 and 1 more
- CDC25A: chromatin immunoprecipitation assay, inferred by curator [GTRD, ReMap, TFactS_via_DoRothea]; PMID 22761861, 16598773, 29126285, 27924024
- CDC25C (cell division cycle 25C): chromatin immunoprecipitation assay, inferred by curator [GTRD, ReMap, TRED]; PMID 29126285, 27924024, 17202159
- CDC42BPG: chromatin immunoprecipitation assay, inferred by curator [GTRD, ReMap, TRRUST]; PMID 29087512, 29126285, 27924024, 15194684
- CDH15: chromatin immunoprecipitation assay, inferred by curator [GTRD, ReMap, TRED, TRRUST]; PMID 29126285, 27924024, 19882246, 17202159, 29087512
- CDH2: chromatin immunoprecipitation assay, inferred by curator [GTRD, ReMap, TRRUST]; PMID 15541732, 29087512, 29126285, 27924024
- CDH3: chromatin immunoprecipitation assay, inferred by curator [GTRD, TRED, TRRUST]; PMID 17202159, 29087512, 27924024, 19882246
- CDK1: chromatin immunoprecipitation assay, inferred by curator [GTRD, ReMap, TRED]; PMID 29126285, 27924024, 17202159
- CDK4: chromatin immunoprecipitation assay, inferred by curator [GTRD, ReMap, TRRUST]; PMID 29126285, 29087512, 19017637, 27924024
- CDK6: chromatin immunoprecipitation assay, inferred by curator [GTRD, ReMap, TRRUST]; PMID 29087512, 29126285, 27924024, 11297539
- CDKN1A: chromatin immunoprecipitation assay, electrophoretic mobility shift assay, inferred by curator [GTRD, HTRI, IntAct_via_DoRothEA, ORegAnno, PAZAR, ReMap, TFactS_via_DoRothea, TRED, TRRUST]; PMID 14527674, 15033443, 29126285, 18210215, 10030670, 12773551 and 23 more
- CDKN1B: chromatin immunoprecipitation assay, electrophoretic mobility shift assay, inferred by curator [GTRD, HTRI, ReMap, TRRD_via_DoRothEA, TRRUST]; PMID 22415074, 22900683, 29126285, 11752324, 12907235, 10542271 and 6 more
- CDKN2A: chromatin immunoprecipitation assay, electrophoretic mobility shift assay, inferred by curator [GTRD, HTRI, ReMap, TRRUST]; PMID 29126285, 17370299, 21830402, 27924024, 29087512, 10649433 and 1 more
- CDKN2B: chromatin immunoprecipitation assay, electrophoretic mobility shift assay, inferred by curator [GTRD, HTRI, IntAct_via_DoRothEA, KEGG_via_DoRothEA, ReMap, TRED, TRRUST]; PMID 29126285, 24234451, 27899662, 27924024, 7592908, 21297662 and 4 more
- CDKN2C: chromatin immunoprecipitation assay, inferred by curator [FANTOM4_via_DoRothEA, GTRD, ReMap, TFactS_via_DoRothea]; PMID 29126285, 12077144, 20211142, 22761861, 27924024
- CDKN2D: chromatin immunoprecipitation assay, inferred by curator [FANTOM4_via_DoRothEA, GTRD, ReMap, TRED]; PMID 15107822, 29126285, 20211142, 27924024, 17202159
- CEACAM5: chromatin immunoprecipitation assay, inferred by curator [GTRD, ReMap, TRED]; PMID 29126285, 27924024, 17202159
- CENPH: chromatin immunoprecipitation assay, inferred by curator [GTRD, ReMap, TRRUST]; PMID 22682030, 29087512, 29126285, 27924024
- CENPW: chromatin immunoprecipitation assay, electrophoretic mobility shift assay, inferred by curator [GTRD, HTRI, ReMap, TRRUST]; PMID 20180024, 29126285, 27924024, 29087512, 22900683
- CERS2: chromatin immunoprecipitation assay, inferred by curator [GTRD, ReMap, TRRUST]; PMID 29087512, 29126285, 27924024, 22169644
- CES1: chromatin immunoprecipitation assay, electrophoretic mobility shift assay, inferred by curator [GTRD, HTRI, ReMap, TRRUST]; PMID 29126285, 11409902, 27924024, 29087512, 22900683, 18305377
- CETP: chromatin immunoprecipitation assay, inferred by curator [GTRD, TRED, TRRD_via_DoRothEA, TRRUST]; PMID 11752324, 10669650, 27924024, 17202159, 29087512, 12730302
- CFTR: chromatin immunoprecipitation assay, inferred by curator [GTRD, TRRUST]; PMID 29087512, 27924024, 16877677
- CHGA: chromatin immunoprecipitation assay, inferred by curator [GTRD, ReMap, TRRUST]; PMID 29087512, 29126285, 27924024, 1819225
- CHI3L1: inferred by curator [TRRUST]; PMID 29087512, 12933821
- CHRNA3: chromatin immunoprecipitation assay, inferred by curator [GTRD, TRED]; PMID 27924024, 17202159
- CHRNA7: chromatin immunoprecipitation assay, inferred by curator [GTRD, TRED]; PMID 27924024, 17202159
- CHRNB4: chromatin immunoprecipitation assay, inferred by curator [GTRD, TRED, TRRUST]; PMID 17202159, 29087512, 10771000, 27924024
- CHST4: inferred by curator [TRRUST]; PMID 22446378, 29087512
- CIB2 (calcium and integrin binding family member 2): chromatin immunoprecipitation assay, inferred by curator [GTRD, ReMap, TRED]; PMID 29126285, 27924024, 17202159
- CIC: chromatin immunoprecipitation assay, inferred by curator [GTRD, ReMap, TRRUST]; PMID 29087512, 29126285, 27924024, 18706393
- CIITA: chromatin immunoprecipitation assay, inferred by curator [FANTOM4_via_DoRothEA, GTRD]; PMID 16951349, 27924024, 20211142
- CLC: inferred by curator [TRED]; PMID 17202159
- CLDN3: chromatin immunoprecipitation assay, inferred by curator [GTRD, ReMap, TRRUST]; PMID 29087512, 29126285, 27924024, 17986852
- COL11A1: chromatin immunoprecipitation assay, inferred by curator [GTRD, ReMap, TRED]; PMID 29126285, 27924024, 17202159
- COL11A2 (collagen type XI alpha 2 chain): chromatin immunoprecipitation assay, inferred by curator [GTRD, TRRUST]; PMID 16734381, 29087512, 27924024
- COL18A1: chromatin immunoprecipitation assay, inferred by curator [GTRD, ReMap, TRED, TRRUST]; PMID 11093745, 29126285, 27924024, 17202159, 29087512
- COL1A1: chromatin immunoprecipitation assay, inferred by curator [GTRD, HTRI, IntAct_via_DoRothEA, TRED, TRRD_via_DoRothEA, TRRUST]; PMID 12138160, 10091149, 11752324, 24234451, 10775443, 7504695 and 9 more
- COL2A1: chromatin immunoprecipitation assay, inferred by curator [GTRD, ReMap, TRED, TRRUST]; PMID 29126285, 12888570, 29087512, 27924024, 17202159, 18065760
- COL4A1: chromatin immunoprecipitation assay, inferred by curator [GTRD, TRED]; PMID 27924024, 17202159
- COL4A2: chromatin immunoprecipitation assay, inferred by curator [GTRD, TRED]; PMID 27924024, 17202159
- COL5A1: chromatin immunoprecipitation assay, electrophoretic mobility shift assay, inferred by curator [GTRD, HTRI, ReMap]; PMID 27924024, 29126285, 22900683, 7646438
- COL7A1: chromatin immunoprecipitation assay, electrophoretic mobility shift assay, inferred by curator [GTRD, HTRI, ReMap, TRED, TRRUST]; PMID 29126285, 10980546, 9092567, 27924024, 17202159, 29087512 and 1 more
- COMP: chromatin immunoprecipitation assay, inferred by curator [GTRD, TRRUST]; PMID 11223338, 29087512, 27924024
- COX4I1: chromatin immunoprecipitation assay, inferred by curator [GTRD, TRED]; PMID 27924024, 17202159
- COX7A1: chromatin immunoprecipitation assay, inferred by curator [GTRD, TRED]; PMID 27924024, 17202159
- CPS1: chromatin immunoprecipitation assay, inferred by curator [GTRD, ReMap, TRED]; PMID 29126285, 27924024, 17202159
- CREB1: chromatin immunoprecipitation assay, inferred by curator [GTRD, ReMap, TRRUST]; PMID 29087512, 17937658, 29126285, 27924024
- CREM: chromatin immunoprecipitation assay, inferred by curator [GTRD, IntAct_via_DoRothEA, ReMap, TRRUST]; PMID 21097497, 29126285, 22281835, 24234451, 27924024, 29087512 and 1 more
- CRMP1: chromatin immunoprecipitation assay, inferred by curator [GTRD, TFactS_via_DoRothea, TRRUST]; PMID 18524846, 29087512, 22761861, 27924024
- CSNK2A1: chromatin immunoprecipitation assay, inferred by curator [GTRD, ReMap, TRRD_via_DoRothEA, TRRUST]; PMID 19027835, 29126285, 11752324, 27924024, 29087512
- CTF1: chromatin immunoprecipitation assay, inferred by curator [GTRD, ReMap, TRED]; PMID 29126285, 27924024, 17202159
- CTSB: chromatin immunoprecipitation assay, inferred by curator [GTRD, TRRUST]; PMID 10701774, 29087512, 27924024
- CTSD: chromatin immunoprecipitation assay, electrophoretic mobility shift assay, inferred by curator [GTRD, HTRI, TRRD_via_DoRothEA]; PMID 8195246, 27924024, 22900683, 11752324
- CTSL: chromatin immunoprecipitation assay, electrophoretic mobility shift assay, inferred by curator [GTRD, HTRI, ReMap, TRED, TRRUST]; PMID 29126285, 11742542, 27924024, 17202159, 29087512, 22900683
- CXADR: chromatin immunoprecipitation assay, inferred by curator [GTRD, TRRUST]; PMID 22190856, 29087512, 27924024
- CXCL1: chromatin immunoprecipitation assay, inferred by curator [GTRD, ReMap, TRED, TRRUST]; PMID 29126285, 7479086, 27924024, 17202159, 29087512, 11112786
- CXCL14: chromatin immunoprecipitation assay, inferred by curator [GTRD, TRRUST]; PMID 22382027, 29087512, 27924024
- CXCL5: chromatin immunoprecipitation assay, electrophoretic mobility shift assay, inferred by curator [GTRD, HTRI, ReMap, TRRUST]; PMID 29126285, 11559712, 27924024, 29087512, 22900683
- CYP11A1: chromatin immunoprecipitation assay, inferred by curator [GTRD, TRED]; PMID 27924024, 17202159
- CYP17A1: chromatin immunoprecipitation assay, inferred by curator [GTRD, ORegAnno, TRED, TRRD_via_DoRothEA, TRRUST]; PMID 11752324, 26578589, 27924024, 11379008, 17202159, 29087512 and 1 more

Transcription factor: SP1 (Sp1 transcription factor)
